Set: alveolar lamellar body
Species: Homo sapiens
Database: Harmonizome dataset COMPARTMENTS Curated Protein Localization Evidence Scores
Description: A specialized secretory organelle found in type II pneumocytes and involved in the synthesis, secretion, and reutilization of pulmonary surfactant. (Gene Ontology, GO_0097208)
Set type: cellular component
Association: protein-cellular component associations by integrating evidence from manual literature curation
Measurement: association by literature curation

Genes (8):
- CTSH (cathepsin H)
- ABCA3 (ATP binding cassette subfamily A member 3)
- RAB14 (RAB14, member RAS oncogene family)
- NAPSA (napsin A aspartic peptidase)
- LAMP3 (lysosome associated membrane protein 3)
- LAMP1 (lysosome associated membrane protein 1)
- RAB7A (RAB7A, member RAS oncogene family)
- SFTPC (surfactant protein C)
